positive regulation of insulin-like growth factor receptor signaling pathway
Gallus gallus, Gene Ontology annotations

Any process that increases the frequency, rate or extent of insulin-like growth factor receptor signaling.

Identifier: GO:0043568
Synonyms: positive regulation of IGF receptor signaling pathway; positive regulation of IGF receptor signalling pathway; positive regulation of insulin-like growth factor receptor signalling pathway; up regulation of insulin-like growth factor receptor signaling pathway; up-regulation of insulin-like growth factor receptor signaling pathway; upregulation of insulin-like growth factor receptor signaling pathway
Parent terms: is a positive regulation of signal transduction; is a regulation of insulin-like growth factor receptor signaling pathway
Regulates: positively regulates insulin-like growth factor receptor signaling pathway
Aspect: biological process
Evidence codes: IEA electronic annotation

Genes annotated directly (1):
- IGF1 (insulin like growth factor 1): involved in, IEA
